microRNA set: HIST1H1E
Species: Homo sapiens
Database: miEAA, NPInter precursor

microRNAs (1):
- hsa-mir-320a
